Signaling by NOTCH3
Homo sapiens, miEAA, miRPathDB Reactome mature

microRNAs (13):
- hsa-miR-653-5p
- hsa-miR-3691-5p
- hsa-miR-4693-5p
- hsa-miR-8056
- hsa-miR-615-3p
- hsa-miR-6716-5p
- hsa-miR-200b-3p
- hsa-miR-935
- hsa-miR-6885-5p
- hsa-miR-574-3p
- hsa-miR-200c-3p
- hsa-miR-328-5p
- hsa-miR-410-3p
